# GOBP_RESPONSE_TO_LIPID

Organism: Mus musculus
Source: MSigDB 2026.2.Mm, GO biological process

response to lipid

Members (1136):
AA986860 Aacs Aanat Aard Abca1 Abca2 Abca3 Abcb4 Abcc1 Abcg1 Abhd2 Abl1 Abl2 Abr Acaa1a Acaca Ace Acer2 Acod1 Acp5 Acr Acsbg1 Actr3 Adam15 Adam17
Adam9 Adamts13 Adcy1 Adcy2 Adcy3 Adcy5 Adcy6 Adcy8 Add1 Adh1 Adh5 Adipor2 Adm Adra1b Adtrp Agl Agtr1a Agtr1b Agtr2 Agxt Ahr Aicda Akap13 Akap8 Akirin2
Akr1c18 Akt1 Alad Alas1 Aldh1a2 Aldh3a1 Alox12 Alpl Ankk1 Ankrd1 Ankrd13c Anxa1 Anxa7 Apoa4 Aqp1 Aqp3 Ar Areg Arid5a Arnt2 Ascl1 Ass1 Asxl1 Atm Atp1a1
Atp1a2 Atp4b Atp5f1a Avp Avpr1a Axl B2m Bad Bche Bcl10 Bcl2 Bcr Bdkrb1 Bdnf Bin1 Blvra Bmal1 Bmp4 Bmp6 Bmp7 Bola3 Bpi Brca1 Brinp1 Brinp2
Brinp3 Btg2 Btk C1qtnf4 Cacna1b Cactin Cad Calcoco1 Calcr Calm1 Calm2 Calm3 Calr Camp Capn2 Car2 Car3 Car9 Card9 Carm1 Cartpt Casp1 Casp3 Casp4 Casp7
Casp9 Casr Cat Cav1 Cav3 Cbl Cbr1 Cbr1b Ccdc62 Ccl19 Ccl2 Ccl21a Ccl21b Ccl27a Ccl28 Ccl3 Ccna2 Ccnb1 Ccnd1 Ccr5 Ccr7 Cd14 Cd180 Cd200 Cd300lb
Cd36 Cd55 Cd55b Cd6 Cd68 Cd80 Cd84 Cd86 Cd96 Cdc73 Cdk12 Cdk19 Cdk4 Cdkn2d Cdo1 Cdon Cebpb Cebpe Ces1a Ces1e Ces1f Cfh Cflar Cftr Chmp5
Cited1 Cldn1 Cldn4 Clk2 Clock Cmpk2 Cnot1 Cnot2 Cnot3 Cnot9 Cnr1 Cnr2 Col1a1 Col6a1 Comt Cpe Cpn1 Cps1 Cpt1a Cr2 Creb1 Crebrf Crh Crhbp Crls1
Cry1 Cry2 Cryab Csn1s1 Csnk2a1 Csprs Cst11 Cst3 Ctnnb1 Ctr9 Ctsg Ctsh Ctsl Cx3cl1 Cx3cr1 Cxcl10 Cxcl13 Cxcl15 Cxcl16 Cxcl2 Cxcl3 Cxcl5 Cxcl9 Cyba Cybb
Cyp19a1 Cyp1a1 Cyp24a1 Cyp26a1 Cyp26b1 Cyp27b1 Cyp7a1 Cyp7b1 Dab2 Dab2ip Dag1 Daxx Ddit4 Ddrgk1 Ddx17 Ddx18 Ddx5 Defa2 Defa3 Defb1 Defb21 Dgat2 Dgkq Dhh Dkk1
Dnaaf2 Dnaaf4 Dnaja1 Dnm1l Dnmt3a Drd2 Dusp1 Dusp10 E2f1 Edn1 Ednra Ednrb Eef2 Efna5 Efnb2 Egfr Eif2ak2 Eif4e Eif4ebp1 Elane Elk1 Endog Eno2 Ep300 Epha3
Epha5 Ephb2 Ephx1 Epo Epsti1 Erbin Errfi1 Esr1 Esr2 Esrra Esrrb Esrrg Etnppl Extl3 Ezh2 F2r F7 Fabp1 Fabp3 Fam107a Fam210b Fas Fasl Fbp1 Fbxo3
Fbxo32 Fcgr4 Fdx1 Fdx2 Fer Fes Ffar1 Ffar2 Ffar3 Fgf10 Firre Fkbp4 Fkrp Fmo1 Fos Fosb Fosl2 Foxa1 Foxh1 Foxo1 Foxo3 Foxp1 Foxp3 Fshr Gabrb1
Gata1 Gata2 Gata4 Gata6 Gba1 Gbp10 Gbp2 Gbp2b Gbp3 Gbp5 Gbp6 Gch1 Gdap1 Gdap2 Gdnf Gfi1 Ggt1 Gh Ghr Ghrhr Ghsr Gipr Git1 Gkn2 Glb1
Gldc Glrx Gm1110 Gm42742 Gm45837 Gnai1 Gnaq Gnas Gnrh1 Got1 Gpbar1 Gper1 Gpi1 Gpld1 Gpr155 Gpr83 Gprin3 Gpx1 Gpx4 Gria2 Grip1 Grn Gsk3a Gsk3b Gstcd
Gstp1 H2az1 Hadhb Hand2 Havcr1 Havcr2 Hcn2 Hdac1 Hdac2 Hdac6 Hdac8 Hes1 Heyl Hmga2 Hmgb1 Hmgb2 Hmgcs2 Hmox1 Hnmt Hnrnpa0 Hnrnpu Hoxa1 Hoxa10 Hoxa11 Hoxa13
Hoxa2 Hoxb13 Hoxd13 Hpgd Hrh3 Hsd11b2 Hsd17b2 Hsf1 Hsp90aa1 Hspa8 Hspd1 Htr5a Htr7 Htra2 Id3 Idh1 Ido1 Ifnar1 Ifnb1 Ifng Igf1 Igf2r Igfbp2 Igkj1 Igtp
Ihh Ikbip Il10 Il12a Il12b Il12rb2 Il17a Il18 Il1a Il1b Il1f10 Il1rn Il23r Il36a Il36b Il36g Il36rn Il6 Ildr1 Inhba Inhbb Insig1 Insig2 Irak1 Irak2
Irak3 Irak4 Irf3 Irf8 Irgm1 Irgm2 Irs1 Isl1 Itga2 Jak2 Jun Junb Jund Kank2 Kat5 Kcnj11 Kcnj8 Kcnk10 Kcnk2 Kcnk4 Kcnmb1 Kdm3a Kdm4c Kdm5d Kdm6a
Kif18a Kl Klf4 Klf9 Klrk1 Kmo Kmt2d Krt13 Lancl2 Lats1 Lbh Lbp Lcat Lcn10 Lcn2 Lcor Ldlr Ldoc1 Lefty1 Lep Letmd1 Lgals9 Lias Lilrb4a Lipa
Litaf Lmo3 Lox Lpar1 Lpl Lrat Lrp6 Lta Ltf Ltk Ly86 Ly96 Lyn Malt1 Maob Map1b Map2k1 Map2k3 Map2k7 Map4k1 Map7 Mapk1 Mapk14 Mapk15 Mapk3
Mapk8 Mapkapk2 Mapkapk3 Mbd2 Mbd3 Mbp Mdk Mdm2 Med1 Mef2c Meiosin Mest Mettl21c Mgarp Mgst1 Mgst2 Mif Mir107 Mir10a Mir125a Mir139 Mir140 Mir142 Mir146 Mir146b
Mir147 Mir150 Mir155 Mir15a Mir16-2 Mir181a-1 Mir181a-2 Mir181b-2 Mir181c Mir182 Mir184 Mir193a Mir194-1 Mir194-2 Mir199a-1 Mir199a-2 Mir200c Mir202 Mir205 Mir210 Mir217 Mir21a Mir223 Mir224 Mir23b
Mir24-1 Mir24-2 Mir26a-1 Mir26a-2 Mir26b Mir27a Mir293 Mir29a Mir29b-1 Mir29b-2 Mir3099 Mir30b Mir30c-1 Mir30c-2 Mir30d Mir323 Mir342 Mir345 Mir350 Mir381 Mir383 Mir409 Mir425 Mir431 Mir433
Mir466 Mir466b-1 Mir466b-2 Mir466b-3 Mir466b-8 Mir466c-1 Mir466e Mir466p Mir467d Mir484 Mir486 Mir494 Mir500 Mir501 Mir511 Mir598 Mir672 Mir7-1 Mir7-2 Mir7b Mir98 Mirlet7a-2 Mirlet7g Mlc1 Mmp15
Mmp2 Mmp8 Mn1 Mpo Mrc1 Mstn Msx2 mt-Nd3 Mtdh Mup1 Mup11 Mup2 Mup3 Mup4 Mup5 Myb Myd88 Myod1 Myog Naglu Nanog Ncf1 Ncf2 Ncl Ncoa1
Ncoa2 Ncoa3 Ncor1 Ncor2 Ndufa13 Nedd4 Nefl Neurod1 Nfatc4 Nfe2l1 Nfkb1 Nfkb2 Nfkbia Nfkbib Nfkbil1 Nfkbiz Nkx2-1 Nkx3-1 Nlrc3 Nlrp3 Noct Nod2 Nodal Nos1 Nos2
Nos3 Notch1 Npas4 Npc1 Nqo1 Nr0b1 Nr1d1 Nr1h3 Nr1h4 Nr2c2 Nr2f2 Nr3c1 Nr3c2 Nr4a1 Nrip1 Ntrk2 Ntrk3 Ntsr1 Nuggc Oaz1 Ogg1 Ogt Oprk1 Or51a10 Or51a24
Or51a25 Or51a39 Or51a43 Or51a5 Or51a6 Or51a7 Or51a8 Or51aa2 Or51aa5 Or51ab3 Or51ac3 Or51af1 Or51ag1 Or51ah3 Or51ai2 Or51b17 Or51b4 Or51b6 Or51b6b Or51d1 Or51e1 Or51e2 Or51f1 Or51f1d Or51f1e
Or51f2 Or51f23 Or51f23b Or51f5 Or51g1 Or51g2 Or51h1 Or51h5 Or51i1 Or51i2 Or51k1 Or51k2 Or51l14 Or51l4 Or51m1 Or51p1 Or51q1 Or51q1c Or51r1 Or51s1 Or51t4 Or51v14 Or51v8 Or56a3 Or56a3b
Or56a4 Or56a41 Or56a5 Or56b1 Or56b1b Or56b2 Or56b34 Or56b35 Osbpl7 Osr1 Otud5 Ovca2 Oxt Oxtr P2rx7 P2ry4 P2ry6 Pabpn1 Padi2 Paf1 Pak1 Palm3 Pappa Paqr7 Paqr8
Park7 Parp1 Pax2 Pck1 Pck2 Pcna Pdcd4 Pdcd7 Pde3a Pde4b Pde4d Pdgfrb Pdia3 Pdk3 Pdk4 Pdx1 Peli1 Penk Per1 Pf4 Pgr Phb1 Phb2 Phc1 Phex
Pias2 Pick1 Pid1 Pik3ca Pik3r1 Pim1 Plaa Plcb1 Plcg2 Pld2 Pln Plscr1 Plscr2 Plscr3 Plscr4 Pmvk Por Postn Pou4f1 Pou4f2 Pou5f1 Ppara Ppard Pparg Ppargc1b
Ppm1e Ppp1r9b Ppp5c Prdm1 Prdm2 Prdx2 Prdx3 Prkaa1 Prkaa2 Prkca Prkce Prkd1 Prkn Prmt2 Prpf8 Psmc3ip Psph Ptafr Ptch1 Pten Ptgdr Ptgds Ptger1 Ptger2 Ptger3
Ptger4 Ptges3 Ptgfr Ptgir Ptgs2 Pth Ptk2b Ptk6 Ptk7 Ptpn11 Ptpn22 Ptpn6 Ptpru Pxn Pycard Rac1 Ramp3 Rap1a Rap1b Rara Rarg Rbbp7 Rbfox2 Rbp1 Rbp4
Reg3g Rela Ren1 Rest Ret Rgs9 Rhoa Rhox13 Ripk2 Rnf14 Rnf4 Rnf6 Rora Rorb Rorc Rpl13a Rpl27 Rpl32 Rplp0 Rps6ka3 Rps6kb1 Runx1 Ruvbl2 Rwdd1 Rxra
Rxrb Rxrg S100a14 S100a8 S100b Safb Safb2 Sash1 Sbno2 Scamp3 Scarb1 Scd1 Scd2 Scgb1a1 Scgb2a2 Scimp Scn11a Scnn1a Scnn1b Scnn1g Selenof Selenos Selenow Serpina7 Serpine1
Serpinf1 Sfrp1 Sgk1 Sgms1 Shpk Shq1 Sirpa Sirt1 Skp2 Slc10a3 Slc11a1 Slc12a2 Slc12a3 Slc22a4 Slc2a2 Slc39a9 Slc5a5 Slc6a4 Slc7a5 Slco1a1 Slco1b2 Slit2 Slit3 Slpi Smad2
Smad6 Smarca4 Smarcd1 Smo Smyd3 Snai2 Snca Snrnp70 Snw1 Socs2 Sod2 Sox10 Sox2 Sox30 Sox9 Sp100 Sphk2 Spi1 Spon2 Spp1 Sprr2a1 Sprr2b Sprr2d Sprr2e Sprr2f
Srarp Src Srd5a2 Srebf1 Srr Sst Sstr1 Sstr2 Sstr4 Sstr5 Stap1 Star Stat1 Stat3 Stat5b Stc1 Stc2 Stk11 Stk39 Stra8 Strn3 Sult1a1 Suz12 Sva Syk
Synj1 T Tab2 Tacr1 Tacr3 Taf7 Tat Tbl1x Tbx1 Tbx2 Tbx21 Tbxa2r Tbxas1 Tcf21 Tcf3 Tcf7l2 Tdo2 Tead1 Tead2 Tek Tesc Tfap2a Tfpi Tfrc Tgfb1
Tgfb2 Tgfb3 Tgfbr1 Tgfbr2 Tgfbr3 Thap11 Ticam1 Ticam2 Tie1 Tifab Tirap Tlr1 Tlr2 Tlr4 Tlr6 Tlr9 Tmem161a Tmf1 Tnf Tnfaip3 Tnfrsf11a Tnfrsf1a Tnfrsf1b Tnfsf4 Tnip1
Tnip2 Tnip3 Tpcn2 Traf6 Trem2 Trerf1 Trh Trib1 Trim12c Trim24 Trim25 Trim30a Trim30c Trim30d Trim41 Trim5 Trim6 Trim63 Trim68 Triml2 Trip4 Trp63 Tspo Tut4 Twf2
Txnip Tyr Uba5 Ube2i Ube2l3 Ube3a Ubr5 Ucn Ucn3 Ucp1 Ucp2 Ucp3 Ufl1 Ufm1 Ufsp2 Ugt1a1 Ugt1a2 Ugt1a6a Ugt1a6b Ugt1a7c Ugt1a8 Ugt1a9 Umod Upf1 Uri1
Usp26 Usp8 Uts2 Vamp2 Vdr Vim Vps11 Vps18 Vps4b Vps54 Wbp2 Wdr83 Wfdc21 Wnk4 Wnt5a Wnt7a Xbp1 Xiap Xpo1 Yap1 Yes1 Ywhah Yy1 Zbtb7a Zc3h12a
Zdhhc7 Zfp36 Zfp366 Zfp36l1 Zfp36l2 Zfp683 Zfp703 Zfp747 Zfp747l1 Zfp764 Zmiz1

Exact source: GO:0033993
